acetyltransferase activity
Homo sapiens, Harmonizome dataset GO Molecular Function Annotations 2023

Catalysis of the transfer of an acetyl group to an acceptor molecule. (Gene Ontology, GO_0016407)

Link: http://amigo.geneontology.org/amigo/term/GO:0016407
Set type: molecular function
Association: gene-molecular function associations from curated gene annotations
Measurement: association by literature curation

Genes (28):
- EP300 (EP300 lysine acetyltransferase)
- PAFAH1B2 (platelet activating factor acetylhydrolase 1b catalytic subunit 2)
- DBT (dihydrolipoamide branched chain transacylase E2)
- NAT10 (N-acetyltransferase 10)
- ESCO1 (establishment of sister chromatid cohesion N-acetyltransferase 1)
- NAA16 (N-alpha-acetyltransferase 16, NatA auxiliary subunit)
- SPHK1 (sphingosine kinase 1)
- NAT8 (N-acetyltransferase 8 (putative))
- NAA10 (N-alpha-acetyltransferase 10, NatA catalytic subunit)
- PAFAH2 (platelet activating factor acetylhydrolase 2)
- ESCO2 (establishment of sister chromatid cohesion N-acetyltransferase 2)
- KAT2B (lysine acetyltransferase 2B)
- NAA15 (N-alpha-acetyltransferase 15, NatA auxiliary subunit)
- SAT1 (spermidine/spermine N1-acetyltransferase 1)
- KAT6A (lysine acetyltransferase 6A)
- SLC38A2 (solute carrier family 38 member 2)
- NAA80 (N-alpha-acetyltransferase 80, NatH catalytic subunit)
- SMARCE1 (SWI/SNF related BAF chromatin remodeling complex subunit E1)
- LCAT (lecithin-cholesterol acyltransferase)
- NAT14 (N-acetyltransferase 14 (putative))
- KAT5 (lysine acetyltransferase 5)
- GTF2B (general transcription factor IIB)
- SATL1 (spermidine/spermine N1-acetyl transferase like 1)
- ACAT1 (acetyl-CoA acetyltransferase 1)
- CREBBP (CREB binding lysine acetyltransferase)
- PAFAH1B3 (platelet activating factor acetylhydrolase 1b catalytic subunit 3)
- NAT8B (N-acetyltransferase 8B (putative, gene/pseudogene))
- ELP3 (elongator acetyltransferase complex subunit 3)
